Relations of Homo sapiens TMEM50A in MSigDB transcription factor motif sets, through Pathway Commons

TMEM50A has its expression controlled by FOXO1; FOXO4; NRF1; SP1; SRY.